u1a
Homo sapiens, Harmonizome dataset GeneRIF Biological Term Annotations

Set type: biological term
Association: gene-biological term associations from literature-supported statements describing functions of genes
Measurement: association by literature curation

Genes (8):
NELFE NONO PTBP1 PTGS2 RNU1-4 SFPQ SMN1 SNRPA
